negative regulation of phenotypic switching
Homo sapiens, Gene Ontology annotations

Any process that stops, prevents or reduces the frequency, rate or extent of phenotypic switching.

Identifier: GO:1900240
Synonyms: down regulation of phenotypic switching; down-regulation of phenotypic switching; downregulation of phenotypic switching
Parent terms: is a negative regulation of cellular process; is a regulation of phenotypic switching
Regulates: negatively regulates phenotypic switching
Aspect: biological process
Evidence codes: IDA direct assay

Genes annotated directly (1):
- DNMT1 (DNA methyltransferase 1): involved in, IDA (occurs in smooth muscle cell of the pulmonary artery; part of cellular response to hypoxia) PMID:27021683
